Transcription factor: ARHGAP35 (Rho GTPase activating protein 35)
Species: Homo sapiens
Database: TransmiR v3, ChIP-seq

Level 1: binding at a predicted promoter (25):
hsa-mir-10396b, hsa-mir-4746, hsa-mir-12136, hsa-mir-1302-3, hsa-mir-6724-2, hsa-mir-5087, hsa-mir-1302-10, hsa-mir-626, hsa-mir-6724-1, hsa-mir-6077, hsa-mir-10401, hsa-mir-7-3, hsa-mir-8089, hsa-mir-6724-4, hsa-mir-10396a, hsa-mir-2467, hsa-mir-6724-3, hsa-mir-4441, hsa-mir-3648-1, hsa-mir-4485, hsa-mir-8085, hsa-mir-4440, hsa-mir-6859-2, hsa-mir-3648-2, hsa-mir-4793

Level 2: binding at a promoter supported by high-throughput data (20):
- hsa-mir-4523
- hsa-mir-1914
- hsa-mir-4642
- hsa-mir-933
- hsa-mir-762
- hsa-mir-647
- hsa-mir-6512
- hsa-mir-7111
- hsa-mir-5000
- hsa-mir-98
- hsa-mir-5706
- hsa-mir-1292
- hsa-mir-6859-3
- hsa-mir-30e
- hsa-mir-30c-1
- hsa-mir-4655
- hsa-mir-6797
- hsa-let-7f-2
- hsa-mir-1255b-2
- hsa-mir-4503
